# aminoacyltransferase activity

Organism: Escherichia coli K-12
Source: Gene Ontology annotations
Aspect: molecular function
Evidence codes: IDA direct assay

Catalysis of the transfer of an amino-acyl group from one compound (donor) to another (acceptor).

Genes annotated directly (1):
- aat (leucyl/phenylalanyl-tRNA--protein transferase): enables, IDA PMID:4909560

Further genes annotated to more specific terms (1):
- epmA (EF-P-lysine lysyltransferase)

Identifier: GO:0016755
Synonyms: transferase activity, transferring amino-acyl groups
Parent terms: is a acyltransferase activity
Child terms with annotated genes: leucyl-tRNA--protein transferase activity (1); protein-lysine lysyltransferase activity (1)
